# cytoplasmic side of mitochondrial outer membrane

Organism: Candida albicans SC5314
Source: Gene Ontology annotations
Aspect: cellular component
Evidence codes: IEA electronic annotation

The leaflet of the mitochondrial outer membrane that faces the cytoplasm, including any protein embedded in, attached to, or peripherally associated with it.

Genes annotated directly (1):
- CAALFM_C208060WA (uncharacterized protein): located in, IEA

Identifier: GO:0032473
Synonyms: cytosolic side of mitochondrial outer membrane; external leaflet of mitochondrial outer membrane; external side of mitochondrial outer membrane
Parent terms: is a cytoplasmic side of membrane; part of mitochondrial outer membrane
